Organism: Homo sapiens
Source: Enrichr library Enrichr Users Contributed Lists 2020
Set type: gene lists contributed by users
Resource: https://maayanlab.cloud/Enrichr

Genes (83):
- TMEM45A (transmembrane protein 45A)
- PAPOLG (poly(A) polymerase gamma)
- DIO2 (iodothyronine deiodinase 2)
- PDLIM3 (PDZ and LIM domain 3)
- GSN (gelsolin)
- SLC26A4 (solute carrier family 26 member 4)
- HBA2 (hemoglobin subunit alpha 2)
- HBB (hemoglobin subunit beta)
- TMOD1 (tropomodulin 1)
- IGKC (immunoglobulin kappa constant)
- UNC5C (unc-5 netrin receptor C)
- PAX8 (paired box 8)
- RERE (arginine-glutamic acid dipeptide repeats)
- SLC6A13 (solute carrier family 6 member 13)
- CALCRL (calcitonin receptor like receptor)
- ITIH5 (inter-alpha-trypsin inhibitor heavy chain 5)
- PLVAP (plasmalemma vesicle associated protein)
- PDGFRL (platelet derived growth factor receptor like)
- DAB2 (DAB adaptor protein 2)
- SSPN (sarcospan)
- TFF3 (trefoil factor 3)
- TPM2 (tropomyosin 2)
- CTNNA1 (catenin alpha 1)
- CAV2 (caveolin 2)
- MR1 (major histocompatibility complex, class I-related)
- RAMP3 (receptor activity modifying protein 3)
- KCNJ15 (potassium inwardly rectifying channel subfamily J member 15)
- DPP6 (dipeptidyl peptidase like 6)
- SRRD (SRR1 domain containing)
- TEK (TEK receptor tyrosine kinase)
- SLC5A3 (solute carrier family 5 member 3)
- CA4 (carbonic anhydrase 4)
- SORD (sorbitol dehydrogenase)
- FGFR2 (fibroblast growth factor receptor 2)
- AVPR1A (arginine vasopressin receptor 1A)
- BMP8B (bone morphogenetic protein 8b)
- TSPAN5 (tetraspanin 5)
- COXFA4L2 (cytochrome c oxidase hypoxia associated subunit FA4L2)
- OBSL1 (obscurin like cytoskeletal adaptor 1)
- MOB3B (MOB kinase activator 3B)
- SELENBP1 (selenium binding protein 1)
- ADAMTS5 (ADAM metallopeptidase with thrombospondin type 1 motif 5)
- TMEM204 (transmembrane protein 204)
- GLUL (glutamate-ammonia ligase)
- ERO1B (endoplasmic reticulum oxidoreductase 1 beta)
- TNFRSF11B (TNF receptor superfamily member 11b)
- RAP1GAP (RAP1 GTPase activating protein)
- DRC11 (dynein regulatory complex subunit 11)
- PPFIBP1 (PPFIB scaffold protein 1)
- LIMK2 (LIM domain kinase 2)
- SLCO2A1 (solute carrier organic anion transporter family member 2A1)
- SDC2 (syndecan 2)
- PDE1A (phosphodiesterase 1A)
- LTF (lactotransferrin)
- C1S (complement C1s)
- HSD17B6 (hydroxysteroid 17-beta dehydrogenase 6)
- NRP1 (neuropilin 1)
- ZMAT4 (zinc finger matrin-type 4)
- AQP4 (aquaporin 4)
- CRABP1 (cellular retinoic acid binding protein 1)
- TG (thyroglobulin)
- LRRN3 (leucine rich repeat neuronal 3)
- IGLC7 (immunoglobulin lambda constant 7)
- DNALI1 (dynein axonemal light intermediate chain 1)
- GLT8D2 (glycosyltransferase 8 domain containing 2)
- TLE1 (TLE family member 1, transcriptional corepressor)
- CACNA2D1 (calcium voltage-gated channel auxiliary subunit alpha2delta 1)
- CDH16 (cadherin 16)
- CBX7 (chromobox 7)
- FBXO9 (F-box protein 9)
- HBA1 (hemoglobin subunit alpha 1)
- TCF7L1 (transcription factor 7 like 1)
- KLHL7 (kelch like family member 7)
- VPS13D (vacuolar protein sorting 13 homolog D)
- CARD10 (caspase recruitment domain family member 10)
- GNAL (G protein subunit alpha L)
- COL9A3 (collagen type IX alpha 3 chain)
- HBD (hemoglobin subunit delta)
- MMP2 (matrix metallopeptidase 2)
- PKNOX1 (PBX/knotted 1 homeobox 1)
- PMAIP1 (phorbol-12-myristate-13-acetate-induced protein 1)
- MAN1C1 (mannosidase alpha class 1C member 1)
- BMP8A (bone morphogenetic protein 8a)

Set: Thyroid cancer and Kidney disease
